Organism: Homo sapiens
Source: miEAA, miRPathDB GO Molecular function mature

microRNAs (4):
- hsa-miR-324-3p
- hsa-miR-100-5p
- hsa-miR-196b-5p
- hsa-miR-5702

microRNA set: MHC class I protein binding
